Organism: Gallus gallus
Source: Gene Ontology annotations
Aspect: biological process
Evidence codes: IEA electronic annotation

Genes annotated directly (1):
- A0A8V0YHD2: involved in, IEA

GO term: negative regulation of leukocyte adhesion to arterial endothelial cell
Any process that stops, prevents or reduces the frequency, rate or extent of leukocyte adhesion to arterial endothelial cell.
Identifier: GO:1904998
Synonyms: down regulation of leukocyte adhesion to arterial endothelial cell; down-regulation of leukocyte adhesion to arterial endothelial cell; downregulation of leukocyte adhesion to arterial endothelial cell
Parent terms: is a negative regulation of leukocyte adhesion to vascular endothelial cell; is a regulation of leukocyte adhesion to arterial endothelial cell
Regulates: negatively regulates leukocyte adhesion to arterial endothelial cell
